GO term: glycogenin glucosyltransferase activity
Species: Aspergillus nidulans FGSC A4
Database: Gene Ontology annotations
Description: Catalysis of the reaction: UDP-glucose + glycogenin = UDP + glucosylglycogenin. This first reaction is a self glucosylation. Further UDP-glucose goups are added to the [1,4-alpha-D-glucosyl](n) group of glycogenin until a length of about 5-13 residues.
Identifier: GO:0008466
Synonyms: 1,4alpha-glucan-protein synthase (UDP-forming) activity; alpha-1,4-glucan-protein synthase (UDP-forming) activity
Parent terms: is a UDP-glucosyltransferase activity
Aspect: molecular function
Evidence codes: IBA biological aspect of ancestor; IEA electronic annotation

Genes annotated directly (1):
- ANIA_04082 (glycogenin): enables, IBA; IEA
